PMC10290283-biol-2022-0622-sm3.pdf-249-ZNF578 ZNF578
Homo sapiens, Enrichr library Rummagene transcription factors

Study: PMC10290283
Set type: gene sets mined from supplementary tables of open-access papers
Resource: https://rummagene.com/

Genes (36):
KBTBD13, RBM14-RBM4, GATA2, EYA2, WDR86, SP3, NPAS1, NBL1, NOSTRIN, UBE2E1, IMP4, GATAD1, MICOS10-NBL1, BEGAIN, CPSF1, OR10AD1, TPP1, IGFN1, SAAL1, WSB1, OPA1, PRADC1, VSTM2L, TOP2A, NUDC,
TSC22D3, HKDC1, KHSRP, RBM14, KLHL13, ANKS3, TMEM81, HK3, ATAD2, CPT2, PRR29
